Organism: Homo sapiens
Source: Harmonizome dataset HMDB Metabolites of Enzymes
Set type: metabolite
Association: protein-metabolite associations by manual literature curation
Measurement: association by literature curation

Genes (34):
SLC27A1, MTTP, APOA1, CPT2, CETP, PLB1, PNLIPRP1, CES1, DGAT2, CEL, P4HB, LIPA, CPT1B, CPT1A, PNLIPRP2, PNLIP, APOC3, APOA4, LIPG, MOGAT1, APOA5, APOE, LIPC, LPL, LIPF,
DGAT1, MOGAT2, MGLL, PNPLA3, APOB, CD36, LIPE, PNPLA4, MOGAT3

Gene list: TG(18:0/14:1(9Z)/20:3n6)
Link: http://www.hmdb.ca/metabolites/HMDB44872
